ventricular cardiac muscle cell action potential (GO:0086005)
Mus musculus, miEAA, GO Annotations indirect mature

microRNAs (57):
- mmu-miR-466q
- mmu-miR-466k
- mmu-miR-467f
- mmu-miR-17-5p
- mmu-miR-5101
- mmu-miR-181b-5p
- mmu-miR-9-5p
- mmu-miR-1264-3p
- mmu-miR-1943-5p
- mmu-miR-539-3p
- mmu-miR-541-5p
- mmu-miR-124-3p
- mmu-miR-425-5p
- mmu-miR-106b-5p
- mmu-miR-329-3p
- mmu-miR-15a-5p
- mmu-miR-466o-3p
- mmu-miR-324-3p
- mmu-miR-365-3p
- mmu-miR-466i-3p
- mmu-miR-503-3p
- mmu-miR-342-3p
- mmu-miR-669f-3p
- mmu-miR-20a-5p
- mmu-miR-149-5p
- mmu-miR-7212-3p
- mmu-miR-672-3p
- mmu-miR-144-3p
- mmu-miR-882
- mmu-miR-93-5p
- mmu-miR-181a-5p
- mmu-miR-223-3p
- mmu-miR-5126
- mmu-miR-8118
- mmu-miR-362-3p
- mmu-miR-26a-5p
- mmu-miR-181c-5p
- mmu-miR-3969
- mmu-miR-16-1-3p
- mmu-miR-340-5p
- mmu-miR-34b-5p
- mmu-miR-466d-5p
- mmu-miR-301b-3p
- mmu-miR-381-3p
- mmu-miR-377-3p
- mmu-miR-466l-5p
- mmu-miR-883b-5p
- mmu-miR-466f-3p
- mmu-miR-181d-5p
- mmu-miR-106a-5p
- mmu-miR-669c-3p
- mmu-miR-466i-5p
- mmu-miR-3473a
- mmu-miR-1897-5p
- mmu-miR-466m-3p
- mmu-miR-20b-5p
- mmu-miR-185-5p
